Organism: Homo sapiens
Source: Harmonizome dataset CTD Gene-Chemical Interactions
Set type: chemical
Association: gene-chemical associations by manual literature curation
Measurement: association by literature curation

Genes (7):
DRD5, DRD2, DRD1, HTR2A, DRD3, HTR2C, DRD4

Gene list: 7-methyl-6,7,8,9,14,15-hexahydro-5H-benz(d)indolo(2,3-g)azecine
Link: http://ctdbase.org/detail.go?type=chem&acc=C409874
